Organism: Homo sapiens
Source: Enrichr library Human Phenotype Ontology
Set type: genes associated with a phenotype
Resource: http://www.human-phenotype-ontology.org/

Genes (15):
- AIRE (autoimmune regulator)
- ARMC5 (armadillo repeat containing 5)
- CDKN1A (cyclin dependent kinase inhibitor 1A)
- CDKN1B (cyclin dependent kinase inhibitor 1B)
- CDKN2B (cyclin dependent kinase inhibitor 2B)
- CDKN2C (cyclin dependent kinase inhibitor 2C)
- GIP (gastric inhibitory polypeptide)
- GNAS (GNAS complex locus)
- MEN1 (menin 1)
- PDE11A (phosphodiesterase 11A)
- PDE8B (phosphodiesterase 8B)
- PRKACA (protein kinase cAMP-activated catalytic subunit alpha)
- PRKAR1A (protein kinase cAMP-dependent type I regulatory subunit alpha)
- RET (ret proto-oncogene)
- TNXB (tenascin XB)

Gene set: Hypercortisolism (HP:0001578)
